JDP2 (Jun dimerization protein 2)
Homo sapiens, RegNetwork

Targets (14):
MAPK9 MAPK8 CREBBP SNW1 PGR JUND JUN ATF2 DDIT3 EP300 JUNB MAPK14 ATF3 KAT2B
